Glutamate and glutamine metabolism
Homo sapiens, Harmonizome dataset Reactome Pathways 2024

Link: https://reactome.org/PathwayBrowser/#/R-HSA-8964539
Set type: pathway
Association: protein-pathway associations from curated pathways
Measurement: association by literature curation

Genes (14):
- GLS (glutaminase)
- GOT2 (glutamic-oxaloacetic transaminase 2)
- OAT (ornithine aminotransferase)
- PYCR1 (pyrroline-5-carboxylate reductase 1)
- GLUD2 (glutamate dehydrogenase 2)
- GLS2 (glutaminase 2)
- KYAT1 (kynurenine aminotransferase 1)
- RIMKLA (ribosomal modification protein rimK like family member A)
- PYCR2 (pyrroline-5-carboxylate reductase 2)
- GLUD1 (glutamate dehydrogenase 1)
- ALDH18A1 (aldehyde dehydrogenase 18 family member A1)
- GLUL (glutamate-ammonia ligase)
- PYCR3 (pyrroline-5-carboxylate reductase 3)
- RIMKLB (ribosomal modification protein rimK like family member B)
